disorder of glycogen metabolism
Homo sapiens, GenCC gene-disease validity submissions

Identifier: MONDO:0002412

Genes (1):
- PYGM (glycogen phosphorylase, muscle associated): moderate (autosomal dominant, PanelApp Australia) PMID:32386344
